AP000462.1
Homo sapiens, miEAA, NPInter mature

microRNAs (10):
- hsa-miR-497-3p
- hsa-miR-195-3p
- hsa-miR-16-1-3p
- hsa-miR-212-5p
- hsa-miR-375-3p
- hsa-miR-503-3p
- hsa-miR-15b-5p
- hsa-miR-382-5p
- hsa-miR-103a-2-5p
- hsa-miR-424-5p
